# ZNF506 (zinc finger protein 506)

Organism: Homo sapiens
Source: ChEA3 tissue library, colon
Content: genes co-expressed with the factor in samples of this tissue

Co-expressed genes (300):
RPS6KA5, ZNF793, ZNF347, GABPB2, ZNF26, SLC35E3, RP11-307A17.2, CA5A, HELB, ZNF850, ZBTB8A, MYLK3, ZBTB8B, TMEM192, ZNF383, SAG, ADAMTSL3, YIPF4, WDR31, ZNF665, ZNF554, ZNF426, WDPCP, TMEM212, KIAA1328,
ATXN3, LRRC57, ZNF726, ZNF527, METTL21A, C15orf40, TSPAN10, FAM221A, CNKSR3, MPV17L, SHISA9, C5AR2, ZNF70, MTO1, AGO3, FAM228B, TAF8, ZNF8, ASB3, ZNF382, CCDC125, CFAP97D1, CCDC122, CRX, NEDD4,
AC110926.4, ZNF766, GRAMD4P3, TRIM72, PGBD4, CTD-2521M24.4, LRCH3, MAB21L3, ZNF891, TMEM45A, HNRNPA1P54, FTO, ZNF445, USP8, P2RX5-TAX1BP3, ASTN2, KCNJ6, RNF115, SSTR2, MLANA, ZNF791, SLC36A2, ZSCAN30, KYNU, RP11-586D19.1,
CFAP74, ODF2L, NPFFR1, ZNF713, WTIP, ZNF431, XPNPEP3, AS3MT, FRK, RP11-570L14.1, GTF2IRD2, INTU, ZNF101, KCNB1, NANOG, CLN5, TRIM73, TTC7B, AL354828.1, ZNF562, CEACAM22P, SFT2D2, SLC27A5, ZNF765, ZFP14,
C2orf81, SCAND2P, IGHVII-30-43, TRMT9B, ZNF66, CTC-539A10.7, HEMK1, CFLAR, AP1M1, RP4-701O16.5, TCF23, ARL10, HTN3, MORC4, CYSLTR1, SVOP, RP11-124D2.7, CFAP54, FAM241A, KPNA5, PCDHGA6, KLRD1, HTN1, RP11-169L17.3, GEMIN6,
ORAI2, FUT8, CYP3A43, CYP4F8, RP11-536C10.3, RP11-624J6.2, ZNF774, MIPOL1, OPA3, RPAP2, MORN3, RILPL2, MCF2L2, CACNA1A, CYB5R5, ZBTB25, KCNG4, CSPG4P12, YWHAQP5, FAM153CP, PKD1L2, IRGQ, FAM227A, RP11-153I24.5, SLC26A8,
GPR82, TMEM116, DNAAF1, ATP6V0A2, CACNG8, FLG2, ZNF788P, FRRS1L, AC111200.2, CCDC90B, ORC4, NKAP, PDE6A, HNRNPA1P40, OLA1P3, CYP1A2, SOD2, STAC2, GOLGA6L22, XKR4, CHST12, RAD51D, AC073065.3, AC005176.2, ADAM32,
LAMB4, ZNF419, ZNF490, ATP9B, AP4S1, GALR1, ZNF283, SMAD2, ZNF556, RHD, PCDH11Y, CA5B, EYS, KIR3DX1, RP11-77H9.1, DENND2C, RIPPLY3, SCD5, GPALPP1, DNAL1, RIMS2, GFOD2, RILPL1, NME7, RP5-1000K24.2,
MTRFR, LYRM4, C12orf76, KIAA2012, STK33, ZDHHC15, AL023806.1, ZNF844, SCAI, ZNF90, ACBD7, KIF6, SEC14L6, MDM4, PCSK5, CCDC144A, TMEM182, TMEM78, RBM22P2, HYPK, RNF125, ZNF667, C8orf34, ZNF670-ZNF695, TERB1,
LIN28A, CTC-281F24.3, USP33, CFAP251, E2F3P2, SLC4A8, TCEANC2, HINFP, LDHAL6CP, CIMIP5, DMC1, CATSPER2, ADGRD2, AACS, ZNF675, RP11-111M22.2, LYRM7, CCNB3P1, SLC19A4P, FBXO48, FSIP2, AC017081.1, AC017081.3, PXMP4, MAS1,
ZNF843, NUGGC, AC109486.1, PLEKHA5, ZNF716, AC004813.1, SFXN2, PCDHA4, RP11-331G2.6, RP11-15G8.1, AF111168.1, HAP1, PLA2G2C, RP11-10O17.1, PRND, ZNF677, ZNF585B, HERC4, BEND2, SV2B, RP11-47I22.4, NIFKP4, KCNA7, RPP14, SZT2,
OR7D2, KCNE4, TOGARAM2, SLC25A16, C4orf36, RP1-34L19.1, VWA5B1, CCDC30, DNAJC10, CNR2, RNF222, ZNF470, ZNF583, ABCA13, NRDE2, TNFRSF9, ZNF605, RP11-566K19.12, IAPP, ST3GAL2, CATSPERG, UNC80, FBXL20, CA6, FGF13
